Disease: anogenital venereal wart
Species: Xenopus laevis
Database: Alliance of Genome Resources disease annotations
Description: A viral infectious disease that results in infection located in skin of vagina, cervix, uterus, anus, penis, scrotum, mouth, or throat, has material basis in human papillomaviruses (types 6 and 11), which are transmitted by direct contact with the skin during oral, genital, or anal sex with an infected partner. The infection has symptom anogenital warts.
Identifier: DOID:11168
Synonyms: anogenital human papilloma virus infectious disease; anogenital warts; condyloma acuminatum; Condylomata Acuminata; Genital Wart; Genital Warts
Parent terms: is a vaginal disease; is a penile disease; is a anus disease; is a skin papilloma; is a Viral Sexually Transmitted Diseases
Evidence codes: IEA electronic annotation

Associated genes (27):
- myd88.L (myeloid differentiation primary response 88 L homeolog): marker via orthology, IEA based on MYD88 (Hsa)
- il6.S (interleukin 6 S homeolog): marker via orthology, IEA based on IL6 (Hsa)
- il6.L (interleukin 6 L homeolog): marker via orthology, IEA based on IL6 (Hsa)
- tnf.L (tumor necrosis factor L homeolog): marker via orthology, IEA based on TNF (Hsa)
- il10.L (interleukin 10 L homeolog): marker via orthology, IEA based on IL10 (Hsa)
- tgfb1.L (transforming growth factor beta 1 L homeolog): marker via orthology, IEA based on TGFB1 (Hsa)
- tlr8.L (toll like receptor 8 L homeolog): marker via orthology, IEA based on TLR8 (Hsa)
- tlr2.L (toll like receptor 2 L homeolog): marker via orthology, IEA based on TLR2 (Hsa)
- ptpn6.L (protein tyrosine phosphatase non-receptor type 6 L homeolog): marker via orthology, IEA based on PTPN6 (Hsa)
- foxp3.S (forkhead box P3 S homeolog): marker via orthology, IEA based on FOXP3 (Hsa)
- tlr7.L (toll like receptor 7 L homeolog): marker via orthology, IEA based on TLR7 (Hsa)
- ctla4.S (cytotoxic T-lymphocyte associated protein 4 S homeolog): marker via orthology, IEA based on CTLA4 (Hsa)
- tgfb1.S (transforming growth factor beta 1 S homeolog): marker via orthology, IEA based on TGFB1 (Hsa)
- pdcd1.L (programmed cell death 1 L homeolog): marker via orthology, IEA based on PDCD1 (Hsa)
- ccl20.S (C-C motif chemokine ligand 20 S homeolog): marker via orthology, IEA based on CCL20 (Hsa)
- ctla4.L (cytotoxic T-lymphocyte associated protein 4 L homeolog): marker via orthology, IEA based on CTLA4 (Hsa)
- pdcd1.S (programmed cell death 1 S homeolog): marker via orthology, IEA based on PDCD1 (Hsa)
- ptpn6.S (protein tyrosine phosphatase non-receptor type 6 S homeolog): marker via orthology, IEA based on PTPN6 (Hsa)
- myd88.S (myeloid differentiation primary response 88 S homeolog): marker via orthology, IEA based on MYD88 (Hsa)
- tlr2.S (toll like receptor 2 S homeolog): marker via orthology, IEA based on TLR2 (Hsa)
- foxp3.L (forkhead box P3 L homeolog): marker via orthology, IEA based on FOXP3 (Hsa)
- serpinf1.L (serpin peptidase inhibitor, clade F (alpha-2 antiplasmin, pigment epithelium derived factor), member 1 L homeolog): marker via orthology, IEA based on SERPINF1 (Hsa)
- il10.S (interleukin 10 S homeolog): marker via orthology, IEA based on IL10 (Hsa)
- tnf.S (tumor necrosis factor S homeolog): marker via orthology, IEA based on TNF (Hsa)
- tlr3.L (toll like receptor 3 L homeolog): marker via orthology, IEA based on TLR3 (Hsa)
- tlr9.L (toll like receptor 9 L homeolog): marker via orthology, IEA based on TLR9 (Hsa)
- ccl20.L (C-C motif chemokine ligand 20 L homeolog): marker via orthology, IEA based on CCL20 (Hsa)
